CD40L Signalling Pathway
Homo sapiens, SMPDB, Enrichment Map gene sets

Identifier: SMP0089759

Genes (14):
- IKBKG (inhibitor of nuclear factor kappa B kinase regulatory subunit gamma)
- TNFAIP3 (TNF alpha induced protein 3)
- ELP1 (elongator acetyltransferase complex subunit 1)
- CD40 (CD40 molecule)
- IKBKB (inhibitor of nuclear factor kappa B kinase subunit beta)
- MAP3K1 (mitogen-activated protein kinase kinase kinase 1)
- NFKBIA (NFKB inhibitor alpha)
- TRAF6 (TNF receptor associated factor 6)
- MAPK14 (mitogen-activated protein kinase 14)
- CD40LG (CD40 ligand)
- NFKB1 (nuclear factor kappa B subunit 1)
- TRAF3 (TNF receptor associated factor 3)
- CHUK (component of inhibitor of nuclear factor kappa B kinase complex)
- DUSP1 (dual specificity phosphatase 1)
